BIR domain binding
Drosophila melanogaster, Gene Ontology annotations

Binding to a Baculovirus Inhibitor of apoptosis protein Repeat (BIR) domain.

Identifier: GO:1990525
Synonyms: Baculovirus Inhibitor of apoptosis protein Repeat domain binding
Parent terms: is a protein domain specific binding
Aspect: molecular function
Evidence codes: IEA electronic annotation; IPI physical interaction

Genes annotated directly (3):
- Dcp-1 (Death caspase-1): enables, IPI with Diap1 PMID:16485033; IEA
- Drice (Death related ICE-like caspase): enables, IPI with Diap2 PMID:16485033; IPI with Diap1 PMID:16485033; IEA
- hid (head involution defective): enables, IPI with Diap2 PMID:16485033; IPI with Diap1 PMID:16485033
